# NONHSAG042285

Organism: Homo sapiens
Source: miEAA, NPInter mature

microRNAs (2):
- hsa-miR-10a-3p
- hsa-miR-10b-3p
